Organism: Homo sapiens
Source: ChEA3 tissue library, colon
Content: genes co-expressed with the factor in samples of this tissue

Co-expressed genes (300):
RNPEPL1, UBXN6, TLE5, VAMP2, MAP3K11, RXRB, SLC44A2, SUN2, WDTC1, TYK2, PPP6R2, ATF6B, FLOT1, ADD1, USF2, TMEM259, MBD6, FBRS, CIRBP, BTBD2, DBNL, PBXIP1, RGL2, CLCN7, ABHD17A,
PHF1, OTUD5, CTDSP1, USP20, MYO9B, PARP10, AKAP17A, EML3, MGAT1, SHFL, PRR14, HDAC7, MAU2, CAMTA2, PLEKHM2, FLOT2, SLC38A10, HPS1, LMF2, INPPL1, CIC, VPS26B, IQSEC1, EGLN2, CALCOCO1,
PIK3IP1, TINF2, CSK, RASAL3, IL4R, PNPLA6, EEIG1, HEXD, FAM193B, LZTR1, GSDMD, STAT5B, LDLRAP1, ULK1, TNK2, TUBGCP6, PBX2, HDAC10, FHIP2B, STAT5A, CDIPT, PCED1A, RUSF1, GIMAP6, PLEKHO2,
ARRDC2, NOP53, MAP3K3, TAFAZZIN, HLA-A, VPS28, SLC35E2B, CCM2, CTDSP2, RXRA, MIB2, RNF31, PGAP6, LENG8, MOB2, EHBP1L1, ARHGEF1, BTN3A1, RHOT2, TMC6, PACS1, MAN2B1, LRCH4, PTK2B, GIMAP1-GIMAP5,
NUCB1, STIM1, RNF44, CBX7, NISCH, NADK, PITPNM2, FAM53B, FBXW5, SIPA1, SIDT2, ATP2A3, YPEL3, TSC2, ZNF862, BTN3A3, MICAL1, ACAP3, SNRNP70, MLLT6, ALDH16A1, DENND4B, FASTK, GRK2, MFNG,
ARHGAP4, GNAI2, ZNF276, SGSM2, CCDC88B, GRAMD1A, PIP5K1C, WBP2, CRTC1, FURIN, CRTC2, TGFB1, PLCG1, PREX1, RNF10, ZBTB22, NPEPL1, TTC31, DGKZ, EVL, NR1H2, PPP1R12C, FAM89B, TBC1D17, ZNF76,
ADAMTS10, CORO7, LFNG, STK10, VPS39, ARSA, PRKACA, MAN2C1, STK11, PRKD2, ARHGAP45, SSBP3, FOXO4, ITM2B, CYBC1, HLA-E, HCLS1, RAPGEF1, VSIR, KMT2B, PNPLA2, GAK, PITPNM1, DENND3, RASA3,
DUSP22, MGRN1, PSKH1, SDF4, ARHGEF2, GIMAP5, TBC1D10C, PPM1M, MRTFA, ZSWIM8, ARAP1, FLII, MARCHF2, SEPTIN9, DMTN, ETS1, EFHD2, IL11RA, RING1, YIPF3, RFX1, CTBP1, VPS51, PFKL, SCARF1,
LRP10, RETREG2, ZNF358, CSNK1G2, PIGQ, STING1, HDAC5, AMDHD2, AP2A2, RAB4B, ZNF362, RALGDS, FAM229A, ZMIZ2, TMEM94, PI4KB, REXO1, KRABD3, MAP2K2, ARFGAP2, SLC25A28, ORAI1, ZNF865, ZFTRAF1, RASSF1,
ABTB1, ZNF524, TRBC2, CLASRP, AKNA, SIN3B, SELENOO, PSD4, MSL1, HLA-C, CCND3, TRBC1, SLC66A2, MAPKAPK2, MOB3A, RAB43, EVI5L, MADD, P2RY8, TSC22D4, FBXW4, SLC39A13, GTPBP6, GIMAP7, EZH1,
RASGRP2, ZNF671, RIN3, ACSS1, SH2D3C, SASH3, SLC15A3, ZFAND3, MAF1, FZR1, ATP13A1, PRKCD, ANKRD13D, DENND1C, MAN2A2, TRIM8, PPP1R18, FNBP1, TMEM50A, RAB11FIP3, IFI16, RARA, FBH1, DCAF5, DCAF8,
ZYX, NOTCH1, GYPC, TMSB4X, CORO1B, KLF13, TBC1D25, GLIPR2, ACAP1, AGER, GSTK1, ITGAL, ENGASE, SSBP4, YJU2B, KLHL22, GABBR1, DTX3, TNIP1, PLCB2, GPSM3, ZNF592, ZNF467, SEPTIN1, ANKRD13A

Transcription factor: MXD4 (MAX dimerization protein 4)
